# Restless legs syndrome susceptibility to 5

Organism: Homo sapiens
Source: Enrichr library Rare Diseases AutoRIF ARCHS4 Predictions
Set type: genes associated with a disease
Resource: https://amp.pharm.mssm.edu/geneshot/

Genes (200):
SNAP91, NDRG4, RUNX1T1, DCLK1, SRGAP3, KCNC1, ABAT, ANK3, NRXN1, PGAP1, PREPL, RALGPS1, SESTD1, TSPAN7, ANKRD36, C14orf132, MAP6, BSN, PRRT2, MCF2L, GNAO1, CACNA1B, RPAP2, DNAAF9, DLGAP1,
RTN1, ZNF385D, RUFY3, HECW1, FAM131B, CEP126, MAGI2, RGMA, PSD3, KIF3A, SOWAHA, DNM3, CTNNA2, KCNQ3, RAB3A, ZBTB20, MICU3, ARHGEF9, TUBB2B, SHC3, FZD3, CSRNP3, DIRAS2, KIF21A, ELAVL4,
STXBP1, NBEA, SV2B, NREP, MAP2, GARNL3, NEDD4L, SLC4A8, NAPB, ARNT2, SLC7A9, CELF3, KIF5A, KIF1B, KPNA5, SCD5, POU3F3, AP3B2, NOVA1, ASPA, WNK2, CLASP2, FSIP2, FRK, DPP6,
DISP2, SRCIN1, AMER2, PPP1R9A, SLC12A5, NCAM1, ATP10B, NRCAM, ELAVL3, B3GAT1, CADM2, ZNF704, ATP6V0A1, AGAP1, ARHGAP21, TTC3, LONRF2, ADGRL3, APBA1, DCLK2, FSD1L, KIDINS220, CHL1, TRIM2, PPFIA2,
CTNND2, SYT1, MAPT, JPH4, GRIN2B, FGF13, DCX, ADAMTSL3, ZYG11B, ANKS1B, ALDH2, SCN2A, CDKL5, FAXC, FAM13C, DOCK3, DTNA, ATP9A, MS4A10, DPYSL2, FEZ1, KCNQ2, MYORG, RP3-403A15.5, UNC80,
GPRASP1, SCN1A, NEO1, ATL1, ZBTB8B, NSG2, SEPTIN3, CACNB4, KIF5C, NTRK3, NFASC, MYT1L, APC, PAK3, CNTN1, POU3F2, ATCAY, DLG2, CACNA2D1, PSD2, ANK2, ABI2, TUBA1A, GRIA2, FRRS1L,
FXYD6, TMEM178B, PPP2R2B, IYD, GRIA3, PCLO, MAP1B, INTU, ATP1B2, THSD7A, NDFIP1, CPEB3, RIMS3, LSAMP, MCF2L2, RAB3C, MAPK10, ZKSCAN1, TMOD2, KCNV1, INPP5F, APLP1, KIF1A, UNC13C, KIF3C,
MYEF2, PBX1, CADPS, CAMK2N1, SLC22A17, GPM6A, PPM1L, AKAP6, SYT11, SEZ6L, PNMA2, SCN3B, ACSL6, FUT9, ADGRB3, AFDN, TTLL7, KCNA2, STOX2, NMNAT2, LMO3, JAKMIP2, KALRN, SLC15A1, CHP2
